Organism: Homo sapiens
Source: Rat Genome Database disease ontology annotations
Evidence codes: ISO sequence orthology

Genes annotated directly (25):
- ARC (activity regulated cytoskeleton associated protein): treatment, ISO PMID:30550948
- AVP (arginine vasopressin): ISO PMID:23805290; ISO PMID:3556459
- BAD (BCL2 associated agonist of cell death): ISO PMID:16496378
- BDNF (brain derived neurotrophic factor): ISO PMID:24055683; ISO PMID:26567727; ISO PMID:30550948; 1 more
- CARTPT (CART prepropeptide): ISO PMID:26955782
- CREB1 (cAMP responsive element binding protein 1): treatment, ISO PMID:21171355
- DBI (diazepam binding inhibitor, acyl-CoA binding protein): disease progression, ISO PMID:15950760
- EGR1 (early growth response 1): treatment, ISO PMID:30550948
- FOS (Fos proto-oncogene, AP-1 transcription factor subunit): ISO PMID:11122358; ISO PMID:12814374; ISO PMID:9460759
- FYN (FYN proto-oncogene, Src family tyrosine kinase): ameliorates, ISO PMID:28818835
- GALR1 (galanin receptor 1): ISO PMID:10882839
- GDNF (glial cell derived neurotrophic factor): ISO PMID:11798749
- GFRA1 (GDNF family receptor alpha 1): ISO PMID:11798749
- GRIA1 (glutamate ionotropic receptor AMPA type subunit 1): ISO PMID:10822164; ISO PMID:19077125; ISO PMID:25716866
- NR3C2 (nuclear receptor subfamily 3 group C member 2): treatment, ISO PMID:25308750
- NTRK2 (neurotrophic receptor tyrosine kinase 2): ISO PMID:24055683; ISO PMID:32860885 | treatment, ISO PMID:26567727
- OPRD1 (opioid receptor delta 1): ISO PMID:12814374
- OPRK1 (opioid receptor kappa 1): ISO PMID:12814374
- OPRM1 (opioid receptor mu 1): ISO PMID:12814374 | ameliorates, ISO PMID:28818835
- PER2 (period circadian regulator 2): ameliorates, ISO PMID:20434889
- PNOC (prepronociceptin): ISO PMID:12093594 | ameliorates, ISO PMID:10680585; ISO PMID:15464192
- POMC (proopiomelanocortin): ISO PMID:18180322; ISO PMID:23805290; ISO PMID:8883945
- SLC1A2 (solute carrier family 1 member 2): treatment, ISO PMID:14750980
- SRC (SRC proto-oncogene, non-receptor tyrosine kinase): ameliorates, ISO PMID:28818835
- TRPV1 (transient receptor potential cation channel subfamily V member 1): treatment, ISO PMID:31998461

Disease: morphine withdrawal syndrome
This disorder happens in human morphine-addicted patients after stopping the intake of morphine. Intense symptoms including anxiety, irritability, and various physical manifestations such as sweating, muscle aches, and gastrointestinal disturbances start within 8-12 hours after last intake and lasts 7-10 days. In model organisms such as mice and rats, symptoms of morphine withdrawal include "wet dog" shakes, teeth chatter, jumping, and ptosis.
Identifier: DOID:9005111
Synonyms: morphine withdrawal disorder
Parent terms: is a opiate withdrawal syndrome
